GO term: cellular response to chemical stress
Species: Macaca mulatta
Database: Gene Ontology annotations
Description: Any process that results in a change in state or activity of a cell (in terms of movement, secretion, enzyme production, gene expression, etc.) as a result of a chemical stimulus indicating the organism is under stress.
Identifier: GO:0062197
Parent terms: is a cellular response to stress; is a cellular response to chemical stimulus
Child terms with annotated genes: cellular response to oxidative stress (137); cellular response to hyperoxia (2); cellular response to hydrostatic pressure (3); cellular response to osmotic stress (24); cellular response to nitrosative stress (4)
Aspect: biological process
Evidence codes: IEA electronic annotation

Genes annotated directly (1):
- GDF15 (growth differentiation factor 15): involved in, IEA

Further genes annotated to more specific terms (167):
A0A5F8AKU6, ABL1, ABL2, ADPRS, AIF1, AKR1B1, ANKZF1, APOA4, ARNT, ATF2, ATF4, ATG5, ATG7, ATM, ATP13A2, ATP1A1, BRF2, CAPN3, CASP3, CAT, CCS, CD36, CRYGD, CUL1, CUL3,
CYGB, CYP1B1, DAPK1, DDIT3, DDX3X, DHRS2, ECT2, EDN1, EDNRA, EIF2S1, EPO, ERCC6L2, ERMP1, ETV5, F6ZGT2, FABP1, FANCC, FBXO31, FER, FOS, FOXO1, FOXO3, FXN, G6PD, GPR37,
GPR37L1, GPX1, GPX2, GPX3, GPX4, GPX5, GPX6, GPX7, GPX8, GSR, HDAC6, HIF1A, HTRA2, IL6, KEAP1, LOC697008, LONP1, LRRC8D, LRRC8E, LRRK2, MAP2K4, MAP3K5, MAPK13, MAPK7, MAPK8,
MAPK9, MB, MGST1, MMP3, MT3, MYLK, NET1, NFE2L2, NLK, NOS3, NQO1, OGG1, OXSR1, PARK7, PDCD10, PDK2, PEX10, PEX12, PEX13, PEX14, PEX2, PEX5, PIK3CA, PINK1, PJVK,
PKD2, PLA2R1, PLEC, PLEKHA1, PNPT1, PPARGC1A, PPEF2, PPIA, PPIF, PRDX1, PRDX2, PRDX3, PRDX5, PRKAA1, PRKAA2, PRKCD, PRKD1, PRR5L, PTGS2, PTPRK, PYCR1, PYCR2, PYROXD1, RAD52, RBX1,
RCSD1, RELA, RIPK1, RPS3, SERPINB6, SESN2, SETX, SIRT1, SIRT2, SLC12A6, SLC25A24, SLC4A11, SNCA, SOD1, SOD2, SOD3, SRC, SRXN1, STK24, STK25, STK26, STK39, STOX1, STX2, TET1,
TMEM161A, TNFAIP3, TP53, TRPA1, TRPM2, TRPV3, TRPV4, TXNRD3, UCP1, VKORC1L1, VRK2, WNK1, WNK3, WNT16, YBX3, ZC3H12A, ZFP36L1
